R1
Caenorhabditis elegans, WormBase anatomy annotations

Precursor of cells that form male sensory ray 1.

Identifier: WBbt:0006932
Parent terms: is a ray precursor cell

Genes expressed here (6):
- mab-20 (Semaphorin-2A): WBPaper00003939
- rnt-1 (Runt-related transcription factor rnt-1): WBPaper00026868
- lin-32 (Protein lin-32): WBPaper00004324; WBPaper00004492; WBPaper00031700
- madd-2 (E3 ubiquitin-protein ligase TRIM9): WBPaper00036485
- bro-1 (Core-binding factor subunit beta homolog bro-1): WBPaper00030954
- hlh-2 (Helix-loop-helix protein hlh-2): WBPaper00004492
